# chaperone-mediated protein folding (GO:0061077)

Organism: Rattus norvegicus
Source: miEAA, GO Annotations indirect mature

microRNAs (1):
- rno-miR-17-5p
